Organism: Homo sapiens
Source: Human Phenotype Ontology gene annotations

Genes with this phenotype in their diseases (27):
- BAZ1B (bromodomain adjacent to zinc finger domain 1B): Williams syndrome (ORPHA:904, occasional)
- BUD23 (BUD23 rRNA methyltransferase and ribosome maturation factor): Williams syndrome (ORPHA:904, occasional)
- CHD7 (chromodomain helicase DNA binding protein 7): CHARGE syndrome (OMIM:214800, 1/3)
- CLIP2 (CAP-Gly domain containing linker protein 2): Williams syndrome (ORPHA:904, occasional)
- COX7B (cytochrome c oxidase subunit 7B): linear skin defects with multiple congenital anomalies 1 (OMIM:309801)
- DNAJC30 (DnaJ heat shock protein family (Hsp40) member C30): Williams syndrome (ORPHA:904, occasional)
- EIF4H (eukaryotic translation initiation factor 4H): Williams syndrome (ORPHA:904, occasional)
- ELN (elastin): Williams syndrome (ORPHA:904, occasional)
- FGFR2 (fibroblast growth factor receptor 2): Apert syndrome (OMIM:101200)
- FKBP6 (FKBP prolyl isomerase family member 6 (inactive)): Williams syndrome (ORPHA:904, occasional)
- GTF2I (general transcription factor IIi): Williams syndrome (ORPHA:904, occasional)
- GTF2IRD1 (GTF2I repeat domain containing 1): Williams syndrome (ORPHA:904, occasional)
- GTF2IRD2 (GTF2I repeat domain containing 2): Williams syndrome (ORPHA:904, occasional)
- HCCS (holocytochrome c synthase): linear skin defects with multiple congenital anomalies 1 (OMIM:309801)
- LARS2 (leucyl-tRNA synthetase 2, mitochondrial): hydrops-lactic acidosis-sideroblastic anemia-multisystemic failure syndrome (OMIM:617021, 1/1)
- LIMK1 (LIM domain kinase 1): Williams syndrome (ORPHA:904, occasional)
- METTL27 (methyltransferase like 27): Williams syndrome (ORPHA:904, occasional)
- NCF1 (neutrophil cytosolic factor 1): Williams syndrome (ORPHA:904, occasional)
- NDUFB11 (NADH:ubiquinone oxidoreductase subunit B11): linear skin defects with multiple congenital anomalies 1 (OMIM:309801)
- NEK9 (NIMA related kinase 9): NEK9-related lethal skeletal dysplasia (OMIM:617022, 1/5)
- RAI1 (retinoic acid induced 1): PMP22-RAI1 contiguous gene duplication syndrome (ORPHA:477817, occasional)
- RFC2 (replication factor C subunit 2): Williams syndrome (ORPHA:904, occasional)
- STX1A (syntaxin 1A): Williams syndrome (ORPHA:904, occasional)
- TBL2 (transducin beta like 2): Williams syndrome (ORPHA:904, occasional)
- TGDS (TDP-glucose 4,6-dehydratase): Catel-Manzke syndrome (OMIM:616145)
- TMEM270 (transmembrane protein 270): Williams syndrome (ORPHA:904, occasional)
- VPS37D (VPS37D subunit of ESCRT-I): Williams syndrome (ORPHA:904, occasional)

Phenotype: Overriding aorta
An overriding aorta is a congenital heart defect where the aorta is positioned directly over a ventricular septal defect, instead of over the left ventricle. The result is that the aorta receives some blood from the right ventricle, which reduces the amount of oxygen in the blood. It is one of the four conditions of the Tetralogy of Fallot. The aortic root can be displaced toward the front (anteriorly) or directly above the septal defect, but it is always abnormally located to the right of the root of the pulmonary artery. The degree of override is quite variable, with 5-95% of the valve being connected to the right ventricle.
Identifier: HP:0002623
Synonyms: Dextroposition of aorta; Overriding aortic valve
Parent terms: is a Abnormal aortic morphology
